Organism: Homo sapiens
Source: Gene Ontology annotations
Aspect: cellular component
Further genes annotated only to more specific terms: 4286
Evidence codes: IDA direct assay; IEA electronic annotation; ISS sequence or structural similarity

Genes annotated directly (4):
- INSR (insulin receptor): colocalizes with, IDA PMID:19406747
- MLIP (muscular LMNA interacting protein): located in, ISS
- NARF: located in, IDA PMID:10514485
- SYNE2: located in, IDA PMID:15671068

Genes annotated directly: located in, IEA (37):
SATB2, TRIM24, LMNA, SATB1, TNPO1, SUV39H1, REV3L, PRPF40B, KAT8, NCAPD3, SUV39H2, NCAPG2, SMC3, CXXC1, CUL2, NSD2, ASH1L, ZNF583, PUS1, SETD2, NEK2, LIG3, POLR3B, SETDB1, ACIN1,
BNC1, ZNF146, ADAR, WAPL, ZNF175, SETMAR, ZNF41, NSD3, ZNF300, SF3B1, ZNF410, MLH1

Complexes and other annotated entities (1):
- Amyloid-beta protein 42 oligomeric complex: colocalizes with, IDA PMID:19406747; IDA (part of astrocyte) PMID:19406747

GO term: nuclear lumen
The volume enclosed by the nuclear inner membrane.
Identifier: GO:0031981
Parent terms: is a intracellular organelle lumen; part of nucleus
Child terms with annotated genes: nuclear exosome (RNase complex) (16); nuclear chromosome (241); nucleoplasm (3833); nucleolus (1066); nuclear matrix (128); nuclear proteasome complex (2); nuclear periphery (32); perinucleolar compartment (5)
